Bend4
Mus musculus, miEAA, miRTarBase mature

microRNAs (12):
- mmu-miR-101a-3p
- mmu-miR-101b-3p
- mmu-miR-1192
- mmu-miR-1958
- mmu-miR-466h-5p
- mmu-miR-466j
- mmu-miR-466l-5p
- mmu-miR-466m-5p
- mmu-miR-466n-5p
- mmu-miR-495-3p
- mmu-miR-543-3p
- mmu-miR-669m-5p
